Organism: Macaca mulatta
Source: Gene Ontology annotations
Aspect: biological process
Evidence codes: IBA biological aspect of ancestor; IEA electronic annotation

Genes annotated directly (2):
- SMPD2 (sphingomyelin phosphodiesterase 2): involved in, IBA
- SGPL1 (sphingosine-1-phosphate lyase 1): involved in, IBA; IEA

Genes annotated directly: involved in, IEA (6):
- ASAH1 (N-acylsphingosine amidohydrolase 1)
- ENPP2 (ectonucleotide pyrophosphatase/phosphodiesterase 2)
- GALC (galactosylceramidase)
- SGPP1 (sphingosine-1-phosphate phosphatase 1)
- SGPP2 (sphingosine-1-phosphate phosphatase 2)
- VPS54 (VPS54 subunit of GARP complex)

Further genes annotated to more specific terms (21):
- GLA (galactosidase alpha)
- GBA1 (glucosylceramidase beta 1)
- NEU3 (neuraminidase 3)
- GM2A (ganglioside GM2 activator)
- ACER2 (alkaline ceramidase 2)
- GLB1 (galactosidase beta 1)
- SMPD3 (sphingomyelin phosphodiesterase 3)
- SMPD1 (sphingomyelin phosphodiesterase 1)
- HEXA (hexosaminidase subunit alpha)
- SMPDL3A (sphingomyelin phosphodiesterase acid like 3A)
- SMPD4 (sphingomyelin phosphodiesterase 4)
- CEL (carboxyl ester lipase)
- NEU2 (neuraminidase 2)
- ASAH2 (N-acylsphingosine amidohydrolase 2)
- NEU1 (neuraminidase 1)
- GBA2 (glucosylceramidase beta 2)
- GBA3 (glucosylceramidase beta 3)
- HEXB (hexosaminidase subunit beta)
- ACER3 (alkaline ceramidase 3)
- NEU4 (neuraminidase 4)
- ACER1 (alkaline ceramidase 1)

GO term: sphingolipid catabolic process
The chemical reactions and pathways resulting in the breakdown of sphingolipids, any of a class of lipids containing the long-chain amine diol sphingosine or a closely related base (a sphingoid).
Identifier: GO:0030149
Synonyms: sphingolipid breakdown; sphingolipid catabolism; sphingolipid degradation
Parent terms: is a sphingolipid metabolic process; is a lipid catabolic process
Child terms with annotated genes: sphingomyelin catabolic process (6); glycosphingolipid catabolic process (13); ceramide catabolic process (18)
